# Adult-onset Steinert myotonic dystrophy

Organism: Homo sapiens
Source: Orphanet rare diseases and associated genes

Associated genes (1):
- DMPK (DM1 protein kinase): disease-causing germline mutation(s), PMID:31326502

Identifier: ORPHA:589830
Parent terms: is a Steinert myotonic dystrophy; is a Rare syndromic intellectual disability without multiple congenital anomalies/dysmorphic syndrome
